Saccharomyces cerevisiae EC1118: curated Gene Ontology annotations
Source: UniProt-GOA
Evidence codes: ISS sequence or structural similarity

Knl1/Spc105 complex (cellular component, GO:0180019)
- KRE28 (Outer kinetochore KNL1 complex subunit KRE28): part of, ISS

cytoplasm (cellular component, GO:0005737)
- SHE2 (SWI5-dependent HO expression protein 2): located in, ISS
- MET7 (Folylpolyglutamate synthase): located in, ISS
- TDA2 (Topoisomerase I damage affected protein 2): located in, ISS

endoplasmic reticulum membrane (cellular component, GO:0005789)
- SEC11 (Signal peptidase complex catalytic subunit SEC11): located in, ISS

kinetochore (cellular component, GO:0000776)
- KRE28: located in, ISS

mitochondrial inner membrane (cellular component, GO:0005743)
- MET7: located in, ISS
- INA17 (Inner membrane assembly complex subunit 17): located in, ISS

mitochondrial matrix (cellular component, GO:0005759)
- MET7: located in, ISS

mitochondrion (cellular component, GO:0005739)
- CCM1 (Mitochondrial 15S rRNA processing factor CCM1): located in, ISS
- SHE10 (Outer spore wall assembly protein SHE10): located in, ISS

nucleus (cellular component, GO:0005634)
- KRE28: located in, ISS
- SHE2: located in, ISS

vacuolar membrane (cellular component, GO:0005774)
- EC1118_1B15_2135g (Vacuolar membrane protease): located in, ISS

homologous chromosome orientation in meiotic metaphase I (biological process, GO:0031619)
- KRE28: involved in, ISS

regulation of meiosis I spindle assembly checkpoint (biological process, GO:1905325)
- KRE28: involved in, ISS

signal peptidase activity (molecular function, GO:0009003)
- SEC11: enables, ISS

tetrahydrofolylpolyglutamate synthase activity (molecular function, GO:0004326)
- MET7: enables, ISS
